negative regulation of cargo loading into COPII-coated vesicle
Rattus norvegicus, Gene Ontology annotations

Any process that stops, prevents or reduces the frequency, rate or extent of cargo loading into a COPII-coated vesicle.

Identifier: GO:1901303
Synonyms: down regulation of cargo loading into COPII vesicle; down regulation of cargo loading into COPII-coated vesicle; down regulation of cargo selection into COPII-coated vesicle; down-regulation of cargo loading into COPII vesicle; down-regulation of cargo loading into COPII-coated vesicle; down-regulation of cargo selection into COPII-coated vesicle
Parent terms: is a negative regulation of intracellular transport; is a regulation of cargo loading into COPII-coated vesicle
Regulates: negatively regulates COPII-coated vesicle cargo loading
Aspect: biological process
Evidence codes: ISO sequence orthology

Genes annotated directly (2):
- Insig1 (insulin induced gene 1): involved in, ISO
- Sar1a (secretion associated, Ras related GTPase 1A): acts upstream of or within, ISO
